Disease: essential thrombocythemia
Species: Caenorhabditis elegans
Database: Alliance of Genome Resources disease annotations
Description: A myeloproliferative neoplasm that is characterized by sustained thrombocytosis in the blood, increased numbers of large, mature megakaryocytes in the bone marrow, and episodes of thrombosis and/or hemorrhage and that results in the overproduction of platelets.
Identifier: DOID:2224
Synonyms: autosomal dominant thrombocytoses; autosomal dominant thrombocytosis; essential thrombocythaemia; Essential Thrombocythemias; familial thrombocytosis; Hemorrhagic Thrombocythemia
Parent terms: is a myeloproliferative neoplasm; is a thrombocytosis
Evidence codes: IEA electronic annotation

Associated genes (7):
- scav-2 (SCAVenger receptor (CD36 family) related): marker via orthology, IEA based on CD36 (Hsa)
- scav-5 (SCAVenger receptor (CD36 family) related): marker via orthology, IEA based on CD36 (Hsa)
- scav-1 (SCAVenger receptor (CD36 family) related): marker via orthology, IEA based on CD36 (Hsa)
- scav-4 (SCAVenger receptor (CD36 family) related): marker via orthology, IEA based on CD36 (Hsa)
- crt-1 (Calreticulin): implicated via orthology, IEA based on CALR (Hsa), Calr (Mmu); IEA based on CALR (Hsa)
- scav-3 (Sensory neuron membrane protein 2): marker via orthology, IEA based on CD36 (Hsa)
- scav-6 (SCAVenger receptor (CD36 family) related): marker via orthology, IEA based on CD36 (Hsa)
